CCR1 (Homo sapiens): relations recorded in MSigDB transcription factor motif sets

CCR1 has its expression controlled by CBFA2T2; CBFA2T3; ETS2; HNF4A; LEF1; NFE2L1; RUNX1.